# PMC3384423 F1

Organism: Homo sapiens
Source: Enrichr library PFOCR Pathways 2023
Set type: genes read from a pathway figure of a published paper
Resource: https://pfocr.wikipathways.org/

Genes (9):
DEPTOR, MTOR, NF1, PTEN, RAN, RHEB, RICTOR, TSC1, TSC2

Study: PMC3384423
